GOBP_PROTEIN_LOCALIZATION_TO_POSTSYNAPSE
Homo sapiens, MSigDB 2026.2.Hs, GO biological process

protein localization to postsynapse

Exact source: GO:0062237

Members (52):
ADAM10 ARHGAP44 C1QL2 C1QL3 CACNG2 CACNG3 CACNG7 CNIH3 CPLX1 DAG1 DLG1 DLG2 DLG4 EPB41L3 ERBB2 ERBB4 EXOC4 GABARAP GHSR GIT1 GPC4 GPC6 GPHN GRIP1 GRIP2
GRIPAP1 HRAS IQSEC2 LGI1 LHFPL4 LRRC7 MAP2K1 NETO1 NETO2 NPTX1 NSG1 OGT OLFM1 RAB11A RAB8A RAP1A RAPSN SACM1L SCRIB STX3 TMEM108 TRAF6 VPS26B VPS35 VWC2
ZDHHC15 ZDHHC2
